# sense organ

Organism: Drosophila melanogaster
Source: Alliance of Genome Resources curated wild-type expression
Further genes annotated only to more specific terms: 873

Multicellular anatomical structure with largely bona fide boundary that transduces some sensory stimulus to the nervous system.

Genes expressed here (12):
- arm (armadillo): (embryonic stage 13, protein expression) PMID:2225066; (embryonic stage 15, protein expression) PMID:2225066; 2 more
- Cat (Catalase): (adult stage, immunohistochemistry) PMID:15101064
- Delta (delta): (embryonic stage, RNA in situ) PMID:16453806
- Eaat2 (Excitatory amino acid transporter 2): (embryonic stage 17, RNA in situ) PMID:12167405; (embryonic stage 16, RNA in situ) PMID:12167405
- east (enhanced adult sensory threshold): (embryonic stage, transcript expression) PMID:1426631; (embryonic stage, RNA in situ) PMID:1426631
- gcm (glial cells missing): (embryonic stage, RNA in situ) PMID:7553843; (embryonic stage, in situ reporter) PMID:7553843; 1 more
- insc (inscuteable): (embryonic stage 12, northern) PMID:8626022; (embryonic stage 12, immunohistochemistry) PMID:8626022; 7 more
- sd (scalloped): (embryonic stage, in situ reporter) PMID:1547938; (embryonic stage, transcript expression) PMID:1547938
- Sema1a (Semaphorin 1a): (embryonic stage, transcript expression) PMID:8269517
- Sema2a (Semaphorin 2a): (embryonic stage, transcript expression) PMID:8269517
- shi (shibire): (embryonic stage 16, RNA in situ) PMID:1478960; (embryonic stage 12, RNA in situ) PMID:1478960; 6 more
- trn (tartan): (embryonic stage 9, northern) PMID:8253267; (embryonic stage 11, northern) PMID:8253267; 12 more

Identifier: FBbt:00005155
Parent terms: is a multicellular structure; part of sensory system
Child terms with annotated genes: larval sense organ (205); intercalary segment sense organ (13); adult sense organ (587); pharyngeal sense organ (41); mechanosensory sensory organ (242); chemosensory sensory organ (178); hygrosensitive sensory organ (4); photoreceptor (415); external sensory organ (615); embryonic maxillary sensory complex (62); antennal sense organ (217); sensillum (518); compound sense organ (494); internal sense organ (228)
